GO term: methylmalonyl-CoA mutase activity
Species: Mus musculus
Database: Gene Ontology annotations
Description: Catalysis of the reaction: (R)-methylmalonyl-CoA = succinyl-CoA.
Identifier: GO:0004494
Parent terms: is a intramolecular transferase activity
Aspect: molecular function
Evidence codes: IBA biological aspect of ancestor; IDA direct assay; IEA electronic annotation; ISO sequence orthology

Genes annotated directly (1):
- Mmut (methylmalonyl-Coenzyme A mutase): enables, IDA PMID:14555645; IDA PMID:1978672; IDA (part of succinyl-CoA biosynthetic process) PMID:7904153; IEA; 2 more
